positive regulation of protein import into nucleus
Bos taurus, Gene Ontology annotations

Any process that activates or increases the frequency, rate or extent of movement of proteins from the cytoplasm into the nucleus.

Identifier: GO:0042307
Synonyms: positive regulation of protein import into cell nucleus; positive regulation of protein transport from cytoplasm to nucleus; positive regulation of protein-nucleus import; up regulation of protein import into nucleus; up-regulation of protein import into nucleus; upregulation of protein import into nucleus
Parent terms: is a regulation of protein import into nucleus; is a positive regulation of nucleocytoplasmic transport; is a positive regulation of intracellular protein transport; is a positive regulation of protein localization to nucleus
Regulates: positively regulates protein import into nucleus
Aspect: biological process
Evidence codes: IEA electronic annotation; ISS sequence or structural similarity

Genes annotated directly (5):
- PIK3R1 (phosphoinositide-3-kinase regulatory subunit 1): involved in, ISS
- PIK3R2 (phosphoinositide-3-kinase regulatory subunit 2): involved in, IEA; ISS
- RBM22 (RNA binding motif protein 22): involved in, IEA; ISS
- TGFB1 (transforming growth factor beta 1): involved in, IEA; ISS
- ZPR1 (ZPR1 zinc finger): involved in, ISS; IEA

Genes annotated directly: involved in, IEA (18):
- AKT1 (AKT serine/threonine kinase 1)
- BAG3 (BAG cochaperone 3)
- CDH1 (cadherin 1)
- CHP2 (calcineurin like EF-hand protein 2)
- ECT2 (epithelial cell transforming 2)
- EFCAB7 (EF-hand calcium binding domain 7)
- EP300 (E1A binding protein p300)
- HCLS1 (hematopoietic cell-specific Lyn substrate 1)
- HDAC3 (histone deacetylase 3)
- JUP (junction plakoglobin)
- LEP (leptin)
- PRKCD (protein kinase C delta)
- PRKD1 (protein kinase D1)
- PTPN22 (protein tyrosine phosphatase non-receptor type 22)
- TARDBP (TAR DNA binding protein)
- TPR (translocated promoter region, nuclear basket protein)
- TRIM28 (tripartite motif containing 28)
- ZC3H12A (zinc finger CCCH-type containing 12A)
